GO term: ABC-type sterol transporter activity
Species: Bos taurus
Database: Gene Ontology annotations
Description: Enables the transfer of a solute or solutes from one side of a membrane to the other according to the reaction: ATP + H2O + sterol(in) = ADP + phosphate + sterol(out).
Identifier: GO:0034041
Parent terms: is a ATPase-coupled lipid transmembrane transporter activity; is a ABC-type transporter activity
Aspect: molecular function
Evidence codes: IEA electronic annotation

Genes annotated directly (1):
- ABCG1 (ATP binding cassette subfamily G member 1): enables, IEA
